Aortic Aneurysm
Homo sapiens, Comparative Toxicogenomics Database

Identifier: MESH:D001014

Marker or mechanism genes (5):
- MMP9 (matrix metallopeptidase 9): PMID 10231640
- SKI (SKI proto-oncogene): PMID 23023332
- SMAD3 (SMAD family member 3): PMID 21217753
- AGT (angiotensinogen): PMID 21925196
- TGFBR2 (transforming growth factor beta receptor 2): PMID 16885183
